Gene list: GOCC_PROTEASOME_COMPLEX
Species: Homo sapiens
Database: MSigDB 2026.2.Hs, GO cellular component
Description: proteasome complex
Exact source: GO:0000502

Members (56):
- ADRM1 (ADRM1 26S proteasome ubiquitin receptor)
- DNAJB2 (DnaJ heat shock protein family (Hsp40) member B2)
- HSPB1 (heat shock protein family B (small) member 1)
- IDE (insulin degrading enzyme)
- PAAF1 (proteasomal ATPase associated factor 1)
- PRICKLE1 (prickle planar cell polarity protein 1)
- PSMA1 (proteasome 20S subunit alpha 1)
- PSMA2 (proteasome 20S subunit alpha 2)
- PSMA3 (proteasome 20S subunit alpha 3)
- PSMA4 (proteasome 20S subunit alpha 4)
- PSMA5 (proteasome 20S subunit alpha 5)
- PSMA6 (proteasome 20S subunit alpha 6)
- PSMA7 (proteasome 20S subunit alpha 7)
- PSMA8 (proteasome 20S subunit alpha 8)
- PSMB1 (proteasome 20S subunit beta 1)
- PSMB10 (proteasome 20S subunit beta 10)
- PSMB11 (proteasome subunit beta 11)
- PSMB2 (proteasome 20S subunit beta 2)
- PSMB3 (proteasome 20S subunit beta 3)
- PSMB4 (proteasome 20S subunit beta 4)
- PSMB5 (proteasome 20S subunit beta 5)
- PSMB6 (proteasome 20S subunit beta 6)
- PSMB7 (proteasome 20S subunit beta 7)
- PSMB8 (proteasome 20S subunit beta 8)
- PSMB9 (proteasome 20S subunit beta 9)
- PSMC1 (proteasome 26S subunit, ATPase 1)
- PSMC2 (proteasome 26S subunit, ATPase 2)
- PSMC3 (proteasome 26S subunit, ATPase 3)
- PSMC4 (proteasome 26S subunit, ATPase 4)
- PSMC5 (proteasome 26S subunit, ATPase 5)
- PSMC6 (proteasome 26S subunit, ATPase 6)
- PSMD1 (proteasome 26S subunit, non-ATPase 1)
- PSMD10 (proteasome 26S subunit, non-ATPase 10)
- PSMD11 (proteasome 26S subunit, non-ATPase 11)
- PSMD12 (proteasome 26S subunit, non-ATPase 12)
- PSMD13 (proteasome 26S subunit, non-ATPase 13)
- PSMD14 (proteasome 26S subunit, non-ATPase 14)
- PSMD2 (proteasome 26S subunit ubiquitin receptor, non-ATPase 2)
- PSMD3 (proteasome 26S subunit, non-ATPase 3)
- PSMD4 (proteasome 26S subunit ubiquitin receptor, non-ATPase 4)
- PSMD5 (proteasome 26S subunit, non-ATPase 5)
- PSMD6 (proteasome 26S subunit, non-ATPase 6)
- PSMD7 (proteasome 26S subunit, non-ATPase 7)
- PSMD8 (proteasome 26S subunit, non-ATPase 8)
- PSMD9 (proteasome 26S subunit, non-ATPase 9)
- PSME1 (proteasome activator subunit 1)
- PSME2 (proteasome activator subunit 2)
- PSME3 (proteasome activator subunit 3)
- PSME4 (proteasome activator subunit 4)
- PSMF1 (proteasome inhibitor subunit 1)
- SEM1 (SEM1 26S proteasome subunit)
- UBQLN4 (ubiquilin 4)
- UBR1 (ubiquitin protein ligase E3 component n-recognin 1)
- VCP (valosin containing protein)
- ZFAND2A (zinc finger AN1-type containing 2A)
- ZFAND2B (zinc finger AN1-type containing 2B)
